ZNF414 (zinc finger protein 414)
Homo sapiens, ChEA3 tissue library, ovary

Content: genes co-expressed with the factor in samples of this tissue

Co-expressed genes (300):
ZNF648, NTRK1, BBS5, ENHO, ZNF837, MLST8, RP11-178L8.4, NRGN, NAA60, PLEKHH3, SIVA1, MAFIP, ZNF598, KATNB1, OR2V2, RP11-452D12.1, IGHV1OR21-1, PRRT2, TELO2, ROGDI, PAWRP1, TSR3, OR7E108P, RYKP1, RP11-505K1.1,
FAM151B, ZNF668, ALX4, PAX5, ZNF282, OR7E10P, USP17L23, RP11-372K20.1, IGHVII-26-2, DDX54, RAB11B, ANTKMT, HMGB3P30, ZNF212, PPAN, WDR18, PTMAP1, UBALD1, CH17-212P11.8, B9D2, QTRT1, RHOXF1, CCDC78, HECTD3, MEN1,
NOP14, TEDC2, RTL8B, ALOX15P2, ATOH8, CMB9-22P13.1, MZT2B, AL590762.11, RP11-759A9.2, DNPH1, TNRC18P3, ARMC5, SLIT1, TRAPPC5, ARAP3, CCDC124, CD320, KRABD3, NELFB, AC004870.5, ZNF205, OAF, CCDC120, PIANP, POLR2E,
EPN1, SAC3D1, LRRC4B, RP11-812E19.12, CTU1, HRAS, MRPS34, TIMM13, NT5DC2, FOXP4, ARX, SRM, CCDC71, MED24, UNKL, RTN4R, DOHH, PTPN23, PKMYT1, FOXD4, CHTF18, SLX1A, TMEM161A, C1QL4, SSNA1,
SF3A2, PDK2, SPSB3, PHF23, E4F1, PCDHGC4, POLR2L, STK32A, FUS, ATP6V0C, SIDT1, VASN, TEDC1, TMEM259, BRAT1, MRPL4, CHAF1A, ZNF703, RP11-736N17.11, FOXD4L1, SH3BP5L, TMEM132E, CSNK1A1P1, RHBDL1, YJU2,
ZNF786, NCF1, AC118758.1, CCDC60, TCF3, FASTK, PCDH8, RP11-127H13.1, GFER, NRXN2, TARBP2, METTL26, NCAPH2, MIDN, GPR20, THAP4, RP11-220H4.2, RP13-395E19.2, SDHAP3, WDR24, FAM171A2, FARSA, RNF26, RNPS1, DVL3,
DNAAF5, DUS3L, TMEM39B, KCNC1, IGKV3OR2-268, TSSC4, UBALD2, MAG, RNF126, ZNF408, ACBD6, TMUB1, RPS28, STUB1, IFRD2, PGP, FBXL14, SEMA3G, NUBP2, DNLZ, CLPP, PKDCC, RNASEH2C, TCF7L1, ATAD3A,
RECQL4, NHLRC4, ATG4B, POLD1, VAX2, AC254560.1, INTS15, RP11-69A21.2, IMP4, MZT2A, NDUFS6, STK25, ECI1, TLE5, IGHV7-27, CHMP4B, CLCN4, ZNF358, GMPPA, EFNB1, OR52M2P, NPRL3, MMP15, CENPVL3, TBL3,
LLGL1, TP53I13, POLD2, CSNK1G2, C16orf95, MRPS2, TMCC1, ADGRB2, GPR137, VWFP1, RP11-460E7.8, ADAMTS10, PCGF2, RP11-496I2.7, MAP2K2, NSUN5, GLIS2, THOP1, NCDN, PRKAR1B, KDM8, SLC2A4RG, REEP4, CMTM5, DUSP9,
RP11-16P20.2, EHMT2, NTSR1, TWIST2, ASPSCR1, FLRT1, MXRA5Y, HOMER3, GRK1, INTS1, NTHL1, ADRA1D, MCM2, TRMT61A, YDJC, CAMK2N2, ABHD17A, TNRC18, ROR2, RBMXL3, AMH, CASKIN1, IMP3, AC009517.2, PYY,
SCAND1, PCDHA1, FOXD2, MED16, UBXN6, ZBTB12, HNRNPM, AC006539.3, PTRH1, RPL5P7, PRR22, MBD3, XAB2, POU3F1, JMJD8, NELFA, NAA80, FAAP20, SNX15, CEP131, ZC3H18, WDR25, NME3, FAM89B, RAX2,
CTDNEP1, BLOC1S4, FAXDC2, ADISSP, PNPLA2, AC093838.4, SMARCA4, DUSP8P5, SSPOP, ZNHIT2, ALYREF, MEX3D, MAPK8IP3, IKBKG, C1orf122, FZR1, HAGHL, PCDHA2, KEAP1, PFN3, PITX1, REXO1, LRRTM1, GIT1, MCM5
